Cleft upper lip
Homo sapiens, Human Phenotype Ontology gene annotations

A gap or groove in the upper lip. This is a congenital defect resulting from nonfusion of tissues of the lip during embryonal development.

Identifier: HP:0000204
Synonyms: Cheiloschisis of upper lip; Harelip
Parent terms: is a Abnormal upper lip morphology; is a Cleft lip
Child terms with annotated genes: Median cleft upper lip (42); Incomplete cleft of the upper lip (2); Non-midline cleft of the upper lip (54); Microform cleft of the upper lip (1)

Genes with this phenotype in their diseases (104):
- ESCO2 (establishment of sister chromatid cohesion N-acetyltransferase 2): Roberts syndrome (ORPHA:3103, frequent); Roberts-SC phocomelia syndrome (OMIM:268300, 1/8); Juberg-Hayward Syndrome (OMIM:216100)
- POLR1D (RNA polymerase I and III subunit D): Treacher-Collins syndrome (ORPHA:861, occasional)
- FREM2 (FRAS1 related extracellular matrix 2): Fraser syndrome (ORPHA:2052, occasional)
- ACTB (actin beta): developmental malformations-deafness-dystonia syndrome (OMIM:607371, 2/2); Baraitser-Winter syndrome 1 (OMIM:243310, occasional)
- TMCO1 (transmembrane and coiled-coil domains 1): craniofacial dysmorphism, skeletal anomalies, and impaired intellectual development 1 (OMIM:213980, 3/11); Cerebrofaciothoracic dysplasia (ORPHA:1394, occasional)
- DDX3X (DEAD-box helicase 3 X-linked): intellectual disability, X-linked 102 (OMIM:300958, 3/38)
- IRF6 (interferon regulatory factor 6): autosomal dominant popliteal pterygium syndrome (OMIM:119500, 3/6); orofacial cleft 6, susceptibility to (OMIM:608864); van der Woude syndrome 1 (OMIM:119300, 22/27); 1 more
- GPC4 (glypican 4): Simpson-Golabi-Behmel syndrome (ORPHA:373, occasional)
- FGFR1 (fibroblast growth factor receptor 1): hypogonadotropic hypogonadism 2 with or without anosmia (OMIM:147950, 1/8); Hartsfield-Bixler-Demyer syndrome (OMIM:615465, 3/7)
- CPLANE1 (ciliogenesis and planar polarity effector complex subunit 1): orofaciodigital syndrome type 6 (OMIM:277170)
- PHF8 (PHD finger protein 8): X-linked intellectual disability, Siderius type (ORPHA:85287, very frequent)
- CTBP1 (C-terminal binding protein 1): Wolf-Hirschhorn syndrome (ORPHA:280, frequent); Wolf-Hirschhorn syndrome (OMIM:194190)
- FKRP (fukutin related protein): muscular dystrophy-dystroglycanopathy (congenital with brain and eye anomalies), type A1 (OMIM:236670)
- RPL5 (ribosomal protein L5): Diamond-Blackfan anemia 6 (OMIM:612561, frequent)
- CCN2 (cellular communication network factor 2): kyphomelic dysplasia (OMIM:211350)
- FLNB (filamin B): Larsen syndrome (OMIM:150250)
- FGFRL1 (fibroblast growth factor receptor like 1): Wolf-Hirschhorn syndrome (OMIM:194190)
- ZSWIM6 (zinc finger SWIM-type containing 6): acromelic frontonasal dysostosis (OMIM:603671)
- PHGDH (phosphoglycerate dehydrogenase): Neu-Laxova syndrome 1 (OMIM:256520, 1/3)
- FGD1 (FYVE, RhoGEF and PH domain containing 1): Aarskog-Scott syndrome, X-linked (OMIM:305400); Aarskog-Scott syndrome (ORPHA:915, occasional)
- GPC3 (glypican 3): Simpson-Golabi-Behmel syndrome (ORPHA:373, occasional)
- PIGV (phosphatidylinositol glycan anchor biosynthesis class V): hyperphosphatasia with impaired intellectual development syndrome 1 (OMIM:239300, 1/7)
- COLEC10 (collectin subfamily member 10): 3MC syndrome 3 (OMIM:248340, 3/7)
- RAI1 (retinoic acid induced 1): Smith-Magenis syndrome (ORPHA:819, occasional)
- GJA1 (gap junction protein alpha 1): oculodentodigital dysplasia (OMIM:164200)
- GLI3 (GLI family zinc finger 3): Pallister-Hall syndrome (OMIM:146510, occasional)
- POLR1C (RNA polymerase I and III subunit C): Treacher-Collins syndrome (ORPHA:861, occasional)
- SLC29A3 (solute carrier family 29 member 3): H syndrome (ORPHA:168569, occasional)
- PIGB (phosphatidylinositol glycan anchor biosynthesis class B): acrofrontofacionasal dysostosis 1 (OMIM:201180)
- COLEC11 (collectin subfamily member 11): 3MC syndrome 2 (OMIM:265050, 4/10)
- EVC (EvC ciliary complex subunit 1): Ellis-van Creveld syndrome (OMIM:225500)
- TCOF1 (treacle ribosome biogenesis factor 1): Treacher-Collins syndrome (ORPHA:861, occasional)
- TGDS (TDP-glucose 4,6-dehydratase): Catel-Manzke syndrome (OMIM:616145)
- MED12 (mediator complex subunit 12): FG syndrome 1 (OMIM:305450)
- GRIP1 (glutamate receptor interacting protein 1): Fraser syndrome (ORPHA:2052, occasional)
- EFNB1 (ephrin B1): craniofrontonasal syndrome (OMIM:304110)
- PIGG (phosphatidylinositol glycan anchor biosynthesis class G (EMM blood group)): Wolf-Hirschhorn syndrome (ORPHA:280, frequent)
- MEIS2 (Meis homeobox 2): cardiac malformation, cleft lip/palate, microcephaly, and digital anomalies (OMIM:600987)
- NBN (nibrin): Nijmegen breakage syndrome (OMIM:251260)
- PTCH1 (patched 1): basal cell nevus syndrome 1 (OMIM:109400)
- OFD1 (OFD1 centriole and centriolar satellite protein): orofaciodigital syndrome I (OMIM:311200, 3/7)
- WDR35 (WD repeat domain 35): Short rib-polydactyly syndrome, Verma-Naumoff type (ORPHA:93271, frequent)
- NSD2 (nuclear receptor binding SET domain protein 2): Wolf-Hirschhorn syndrome (ORPHA:280, frequent); Wolf-Hirschhorn syndrome (OMIM:194190)
- KANSL1 (KAT8 regulatory NSL complex subunit 1): Koolen-de Vries syndrome (OMIM:610443)
- NAA10 (N-alpha-acetyltransferase 10, NatA catalytic subunit): microphthalmia, syndromic 1 (OMIM:309800)
- WNT3 (Wnt family member 3): tetraamelia syndrome 1 (OMIM:273395, 2/3)
- NSDHL (NAD(P) dependent 3-beta-hydroxysteroid dehydrogenase NSDHL): CHILD syndrome (OMIM:308050)
- ASXL1 (ASXL transcriptional regulator 1): Bohring-Opitz syndrome (OMIM:605039)
- POLR1B (RNA polymerase I subunit B): Treacher-Collins syndrome (ORPHA:861, occasional)
- RIPK4 (receptor interacting serine/threonine kinase 4): Bartsocas-Papas syndrome 1 (OMIM:263650, 2/3)
- LARGE1 (LARGE xylosyl- and glucuronyltransferase 1): muscular dystrophy-dystroglycanopathy (congenital with brain and eye anomalies), type A1 (OMIM:236670)
- KIF7 (kinesin family member 7): acrocallosal syndrome (OMIM:200990, 12/59)
- PORCN (porcupine O-acyltransferase): focal dermal hypoplasia (OMIM:305600)
- IFT80 (intraflagellar transport 80): Short rib-polydactyly syndrome, Verma-Naumoff type (ORPHA:93271, frequent)
- CHD7 (chromodomain helicase DNA binding protein 7): CHARGE syndrome (ORPHA:138, occasional); CHARGE syndrome (OMIM:214800)
- FRAS1 (Fraser extracellular matrix complex subunit 1): Fraser syndrome (ORPHA:2052, occasional); Fraser syndrome 1 (OMIM:219000, 1/2)
- CC2D2A (coiled-coil and C2 domain containing 2A): Meckel syndrome 6 (OMIM:612284, 2/4)
- YAP1 (Yes1 associated transcriptional regulator): coloboma, ocular, with or without hearing impairment, cleft lip/palate, and/or impaired intellectual development (OMIM:120433, 4/13)
- LMX1B (LIM homeobox transcription factor 1 beta): nail-patella syndrome (OMIM:161200)
- DYNC2I2 (dynein 2 intermediate chain 2): Short rib-polydactyly syndrome, Verma-Naumoff type (ORPHA:93271, frequent)
- NELFA (negative elongation factor complex member A): Wolf-Hirschhorn syndrome (ORPHA:280, frequent)
- POMT2 (protein O-mannosyltransferase 2): muscular dystrophy-dystroglycanopathy (congenital with brain and eye anomalies), type A1 (OMIM:236670); muscular dystrophy-dystroglycanopathy (congenital with brain and eye anomalies), type A2 (OMIM:613150, 1/3)
- PAX3 (paired box 3): Waardenburg syndrome type 1 (ORPHA:894, occasional)
- POMT1 (protein O-mannosyltransferase 1): muscular dystrophy-dystroglycanopathy (congenital with brain and eye anomalies), type A1 (OMIM:236670)
- MID1 (midline 1): X-linked Opitz G/BBB syndrome (OMIM:300000, 1/7)
- CYP26C1 (cytochrome P450 family 26 subfamily C member 1): Focal facial dermal dysplasia type IV (ORPHA:398189, frequent)
- EVC2 (EvC ciliary complex subunit 2): Ellis-van Creveld syndrome (OMIM:225500)
- JUP (junction plakoglobin): Naxos disease (ORPHA:34217, frequent)
- TFAP2A (transcription factor AP-2 alpha): branchiooculofacial syndrome (OMIM:113620)
- FKTN (fukutin): muscular dystrophy-dystroglycanopathy (congenital with brain and eye anomalies), type A1 (OMIM:236670)
- SF3B4 (splicing factor 3b subunit 4): Nager acrofacial dysostosis (OMIM:154400)
- RPS19 (ribosomal protein S19): Diamond-Blackfan anemia 1 (OMIM:105650)
- EPG5 (ectopic P-granules 5 autophagy tethering factor): Vici syndrome (OMIM:242840)
- SMOC1 (SPARC related modular calcium binding 1): Microphthalmia with limb anomalies (ORPHA:1106, frequent); microphthalmia with limb anomalies (OMIM:206920)
- TCTN2 (tectonic family member 2): Meckel syndrome 8 (OMIM:613885, 1/5)
- ARHGAP31 (Rho GTPase activating protein 31): Adams-Oliver syndrome 1 (OMIM:100300)
- RPGRIP1L (RPGRIP1 like): Meckel syndrome, type 5 (OMIM:611561, 3/3)
- SHH (sonic hedgehog signaling molecule): solitary median maxillary central incisor syndrome (OMIM:147250, 1/14)
- SF3B2 (splicing factor 3b subunit 2): craniofacial microsomia 1 (OMIM:164210)
- FOXC2 (forkhead box C2): Lymphedema-distichiasis syndrome (ORPHA:33001, occasional); lymphedema-distichiasis syndrome (OMIM:153400)
- NECTIN1 (nectin cell adhesion molecule 1): Cleft lip/palate-ectodermal dysplasia syndrome (ORPHA:3253, very frequent); cleft lip/palate-ectodermal dysplasia syndrome (OMIM:225060)
- B3GLCT (beta 3-glucosyltransferase): Peters plus syndrome (ORPHA:709, frequent); Peters plus syndrome (OMIM:261540, 5/20)
- DHODH (dihydroorotate dehydrogenase (quinone)): postaxial acrofacial dysostosis (OMIM:263750)
- BCOR (BCL6 corepressor): microphthalmia, syndromic 1 (OMIM:309800)
- WHCR (Wolf-Hirschhorn syndrome): Wolf-Hirschhorn syndrome (OMIM:194190)
- PROKR2 (prokineticin receptor 2): hypogonadotropic hypogonadism 3 with or without anosmia (OMIM:244200)
- AMER1 (APC membrane recruitment protein 1): osteopathia striata with cranial sclerosis (OMIM:300373)
- TP63 (tumor protein p63): ankyloblepharon-ectodermal defects-cleft lip/palate syndrome (OMIM:106260, 10/12); Rapp-Hodgkin syndrome (OMIM:129400, 1/1)
- GRHL3 (grainyhead like transcription factor 3): van der Woude syndrome 2 (OMIM:606713, 15/27); Van der Woude syndrome (ORPHA:888, occasional)
- MSX2 (msh homeobox 2): parietal foramina 1 (OMIM:168500)
- MEOX1 (mesenchyme homeobox 1): Klippel-Feil syndrome 2, autosomal recessive (OMIM:214300)
- NIPBL (NIPBL cohesin loading factor): Cornelia de Lange syndrome 1 (OMIM:122470)
- TRAPPC9 (trafficking protein particle complex subunit 9): intellectual developmental disorder, autosomal recessive 13 (OMIM:613192, 1/3)
- CDH1 (cadherin 1): blepharocheilodontic syndrome 1 (OMIM:119580, 7/8); CDH1-related diffuse gastric and lobular breast cancer syndrome (OMIM:137215, occasional)
- TXNL4A (thioredoxin like 4A): choanal atresia-hearing loss-cardiac defects-craniofacial dysmorphism syndrome (OMIM:608572)
- LETM1 (leucine zipper and EF-hand containing transmembrane protein 1): Wolf-Hirschhorn syndrome (ORPHA:280, frequent); Wolf-Hirschhorn syndrome (OMIM:194190)
- VAX1 (ventral anterior homeobox 1): microphthalmia, syndromic 11 (OMIM:614402, 1/1)
- DYNC2I1 (dynein 2 intermediate chain 1): Short rib-polydactyly syndrome, Verma-Naumoff type (ORPHA:93271, frequent)
- SPECC1L (sperm antigen with calponin homology and coiled-coil domains 1 like): Tessier number 4 facial cleft (OMIM:600251)
- DYNC2H1 (dynein cytoplasmic 2 heavy chain 1): Short rib-polydactyly syndrome, Verma-Naumoff type (ORPHA:93271, frequent); asphyxiating thoracic dystrophy 3 (OMIM:613091, occasional)
- MSX1 (msh homeobox 1): orofacial cleft 5 (OMIM:608874)
- CPLX1 (complexin 1): Wolf-Hirschhorn syndrome (ORPHA:280, frequent); Wolf-Hirschhorn syndrome (OMIM:194190)
- GLI2 (GLI family zinc finger 2): holoprosencephaly 9 (OMIM:610829); postaxial polydactyly-anterior pituitary anomalies-facial dysmorphism syndrome (OMIM:615849, occasional)
- SEMA3E (semaphorin 3E): CHARGE syndrome (ORPHA:138, occasional)

Genes in whose patients this phenotype was looked for and not seen (3):
- MASP1 (MBL associated serine protease 1): 3MC syndrome 1 (OMIM:257920, 0/3)
- MKS1 (MKS transition zone complex subunit 1): Meckel syndrome, type 1 (OMIM:249000, 0/3)
- TP63 : ectrodactyly, ectodermal dysplasia, and cleft lip-palate syndrome 3 (OMIM:604292, 0/6)

Further genes annotated to more specific terms (65):
ALX3, AMOTL1, CDON, CEP120, CHUK, CILK1, CRIPTO, DDX59, DHRS3, DISP1, DLL1, DLX4, DYNC2LI1, EXOC3L2, FGF20, FGF8, FOXH1, FZD2, GAS1, GDF11, GFRA1, GREB1L, H4C3, HOXD13, HYAL2,
HYLS1, INTU, ITGA8, KAT5, KDM6A, KMT2D, LRRC7, MAU2, MED16, NEK1, NODAL, NUAK2, PIGN, PLCH1, POLR1A, PPP2R3C, PTBP1, RAB5IF, RET, RSPO2, SIX3, SMAD4, SMC1A, SMO, SMPD4,
SPOP, STAG2, STIL, SUMO1, TAF11, TAPT1, TBC1D32, TBX4, TCTN3, TGIF1, UGGT1, WLS, WNT9B, ZIC2, ZRSR2
